Organism: Homo sapiens
Source: ENCORI (starBase), predicted sites supported by Argonaute CLIP-seq

Targets (929):
AAK1 ABCC2 ABCC5 ABHD17B ABHD2 ABI2 ABL2 AC008770.2 AC009879.3 AC010132.3 AC011511.4 AC092143.1 AC114490.1 AC132217.2 AC244197.3 ACAP2 ACAT2 ACBD3 ACER3 ACOT7 ACVR2A ACVR2B ADAM10 ADAM19 ADCY9
ADIPOR2 ADISSP AFAP1 AFF1 AFF4 AGFG2 AIF1L AK3 AK4 AKAP11 AKAP13 AKIRIN1 AKT3 AL031777.2 AL121758.1 AL355312.5 AL391628.1 ALAD ALDH1A3 ALPL AMMECR1 AMOTL1 AMOTL2 ANAPC13 ANKRD13A
ANKRD13B ANKRD27 ANKRD52 ANLN ANO6 ANP32B ANP32E ANTXR1 AP2M1 APC2 APLP2 APOB APOBEC3C APP ARF6 ARHGAP26 ARHGAP32 ARID2 ARL8B ARPC5L ARRDC4 ASAP1 ASB1 ASB6 ASH1L
ASPH ASXL1 ATAD2 ATF3 ATG5 ATOSA ATP11C ATP6V1A ATP6V1D ATP9A ATXN1 ATXN7L3B B3GLCT B4GALT1 B4GALT5 BAG3 BAZ2A BCAM BCAT1 BCLAF1 BGN BLOC1S5-TXNDC5 BMI1 BMP2 BMPR2
BOD1L1 BPTF BRAF BRD1 BRI3BP BSG BSN BTG2 BZW1 C15orf40 C2orf68 C5orf22 C6orf120 CA8 CALB2 CALD1 CALM1 CAMTA2 CAPZB CARNS1 CAST CAV1 CAVIN1 CBLL1 CBX2
CBX3 CCDC12 CCDC137 CCDC6 CCL22 CCND2 CCNF CCNL1 CCP110 CD44 CD59 CD93 CDC20 CDC42SE1 CDH11 CDH13 CDH5 CDK19 CDK2AP1 CDYL2 CEBPD CEBPG CENPO CEP15 CEP350
CEP55 CERK CERS6 CFAP97 CHID1 CHPF CHST12 CHST3 CHTF8 CIAO2A CIRBP CITED2 CLDN1 CLDN4 CLIC4 CLIP1 CLIP2 CLIP3 CLNS1A CLSTN1 CLSTN3 CMTM3 CNEP1R1 CNOT6 COL1A1
COL2A1 COL5A1 COL6A1 COPS2 COPS7B COQ8A COX19 CPD CPEB2 CRCP CREB3L2 CREBRF CS CSE1L CSNK1A1 CTBP1 CTC1 CTCF CTDNEP1 CTDSP1 CTPS1 CTPS2 CTSD CTU1 CXCL2
CYB5B CYP1B1 CYP20A1 CYRIB CYTH3 DAZAP2 DBNDD1 DBT DCAF10 DCP1A DCTN4 DDX6 DENND5B DENND6A DERL1 DERPC DHCR24 DHX33 DHX57 DLC1 DLX1 DMD DNAJA2 DNAJC10 DNASE1L1
DOCK5 DRG2 DSP DUSP16 DUSP3 DUSP4 E2F7 EBF3 ECT2 EDA EDA2R EDEM1 EDEM3 EEA1 EEF1A1 EEIG1 EFCAB14 EFTUD2 EHD1 EIF1 EIF1AD EIF2AK2 EIF4A1 EIF4E2 EIF4G3
EIF4H ELN EMC10 EML4 EMSY ENAH ENSA EP300 EPC1 EPDR1 EPG5 EPHA2 ERAP1 ERBIN ERGIC1 ERGIC2 ERH ERRFI1 ESM1 ESR1 ETNK1 ETS1 ETV1 EXTL2 FAF2
FAM120A FAM171B FAM174B FAM177A1 FBN2 FBXL18 FBXO10 FBXO21 FBXO28 FCGR3A FGD4 FGF2 FKBP1A FLCN FLNB FLT1 FMR1 FNDC3B FOXJ2 FOXK2 FOXL2 FOXN2 FOXO1 FOXO3 FOXRED2
FSCN1 FUT4 FZD4 G3BP1 GABRA1 GALNT4 GALNT5 GAS1 GAS2L1 GAS7 GATAD1 GDE1 GDF11 GDI1 GJC1 GLI3 GLUL GMEB1 GNAS GNAZ GNB1 GNB2 GNG12 GNL3L GNS
GPR107 GRB10 GRB2 GREM1 GRIN2D GRPEL2 GTPBP2 H1-0 H2AC6 H2BC6 H3C4 H4C3 HACD3 HAPSTR1 HAS3 HDAC7 HDLBP HEG1 HES1 HES4 HIC2 HIGD2A HM13 HMG20B HMGCR
HMGCS1 HNRNPA3 HOOK3 HOXA13 HOXB3 HOXC10 HOXC8 HSBP1 HSD17B12 HSPB6 HSPB8 HYCC2 IDI1 IDS IGF2 IGF2R IGFBP3 IGFBP5 IKZF4 IL13RA1 IL2RB ILF2 ILF3 INF2 INO80
INPP5D IPCEF1 IRF2BP2 ISG20L2 ITGB8 ITPKB JDP2 JMJD1C JUND KARS1 KAT6A KBTBD6 KCTD1 KDM6B KEAP1 KIF1B KIF3A KLF3 KLHL24 KLHL42 KMT2A KMT2C KMT2D L1CAM LAMP2
LANCL1 LAPTM5 LARP1 LCLAT1 LCOR LDHA LDLR LEF1 LETMD1 LGR4 LIFR LIMA1 LIMD1 LIMK2 LIN7C LITAF LMNB2 LNPEP LONP2 LOXL2 LOXL3 LPCAT1 LPIN2 LRP11 LRP12
LRP6 LRRC59 LRRFIP1 LSM12 LTBP2 LTN1 LUC7L2 LZTS2 MACIR MACROH2A1 MADD MAFF MAMLD1 MAN2A2 MAP1A MAP1B MAP2 MAP2K4 MAP4 MAP7 MAPK10 MAPK1IP1L MAPK3 MAPK8IP3 MAPRE1
MARCKSL1 MARF1 MASP1 MATR3 MAX MBNL1 MCL1 MCM3 MDM4 MECP2 MEF2D MEN1 METAP1 METTL2B METTL9 MEX3A MFAP3 MFN2 MGLL MGST1 MIEF2 MLF2 MMP16 MMS22L MNT
MNX1 MOB4 MOCS2 MORF4L2 MRPL19 MRPL49 MRPL57 MRPS21 MRPS35 MS4A1 MSI1 MTARC1 MTF1 MTPN MVB12A MXRA7 MYO10 MYO18A MYO1C N4BP2 NAA50 NAB1 NAP1L4 NAV2 NCDN
NCOA3 NCOA7 NCS1 NEBL NEDD4L NEO1 NFAT5 NFKBIB NHLRC2 NIBAN1 NID1 NIN NKIRAS2 NOLC1 NOM1 NOTCH2 NPLOC4 NR2F2 NRP2 NRXN3 NSD2 NT5DC3 NUFIP2 NUS1 NXPH4
OAF OAS2 OAS3 OLR1 ONECUT2 OSBPL8 PANK3 PARP14 PATJ PCGF5 PDCD4 PDCD6IP PDE1A PDE4D PDE5A PDGFB PDP1 PDPR PDXK PEA15 PEAK1 PEG10 PERP PGAP1 PGM2L1
PHACTR2 PHF12 PHF19 PHF6 PHLDB1 PHLDB2 PHYH PIGF PIK3C2A PIKFYVE PIM2 PIN1 PITPNB PLAG1 PLAGL2 PLEC PLEKHB2 PLEKHH1 PLXNA2 PMP22 PNRC2 POC1B-GALNT4 POLDIP2 POLE3 POLR1A
POLR3A POLR3F PPA2 PPP1R12B PPP1R15B PPP1R2 PPP2R2C PRELID3B PREX1 PRKAR2A PRLR PRNP PROSER3 PROX1 PRPS2 PRR12 PRRG4 PRSS22 PSMA2 PSME3 PSME3IP1 PTAR1 PTCD1 PTGR3 PTPN1
PTPN23 PTPRF PTPRG PURB PXN QKI QNG1 RAB31 RAB3B RAB3GAP1 RAB7A RABEP1 RABIF RACGAP1 RAD23A RAD23B RALBP1 RANBP2 RAPGEF1 RAVER1 RBM3 RBMS1 RBPJ RDH11 RERE
RFFL RFTN1 RFWD3 RGMB RGS2 RGS3 RHOB RHOBTB3 RIC8B RICTOR RIF1 RIMOC1 RIOX1 RMND5A RNF114 RNF138 RNF152 RNF38 RNF41 RNPS1 RPH3AL RPL23 RRAS2 RRP15 RSRC2
RUNX1 RUNX3 S1PR1 SAMM50 SBNO1 SCARB2 SCD SCML1 SCOC SDC2 SDC4 SDCBP SEC61B SEL1L SELENOF SELENOI SEMA6A SENP2 SEPTIN7 SERTAD2 SETD5 SETD7 SETX SF3A2 SFRP1
SFT2D1 SGMS2 SH2B3 SH3BGRL2 SH3BP5L SH3KBP1 SH3PXD2A SHOC2 SIK1 SIPA1L2 SIRPA SIX4 SKAP2 SKI SLAIN2 SLC16A3 SLC16A6 SLC16A7 SLC17A5 SLC1A5 SLC23A2 SLC25A25 SLC25A46 SLC2A3 SLC31A1
SLC35F6 SLC38A1 SLC44A2 SLC6A17 SLC6A6 SLC7A2 SLC8A1 SLC9A1 SMAD6 SMARCC1 SMC2 SMCHD1 SMCR8 SMG1 SND1 SNIP1 SNTA1 SNTB1 SNX13 SNX18 SNX33 SNX5 SOBP SOD2 SOX2
SOX5 SOX9 SP1 SPATS2L SPIB SPIN1 SPOCK1 SPOP SPRED2 SPTBN1 SPTBN2 SRF SRGAP1 SRGAP3 SRPRB SRSF11 SRXN1 SSH2 SSR2 SSR3 STARD3NL STAT3 STAT5B STC1 STK24
STK38 STK4 STK40 STOM STRN4 STX16 SUGP2 SULF2 SURF2 SV2A SYDE1 SYNJ1 SYT11 TADA2B TANC1 TANC2 TARDBP TBC1D2B TBC1D4 TCF4 TEAD1 TECPR2 TENT4A TENT5C TET3
TEX261 TFRC TGOLN2 THBS1 THBS2 TIE1 TIGAR TIMP2 TIMP3 TIRAP TLN1 TLNRD1 TMBIM6 TMCC1 TMED5 TMEM127 TMEM135 TMEM14B TMEM14C TMEM181 TMEM184B TMEM245 TMEM9B TMF1 TNFRSF10B
TNFRSF11B TNPO2 TNRC6A TNRC6B TOLLIP TOMM20 TOMM34 TOP1 TPP1 TPRG1L TRAM2 TRIB1 TRIM33 TRIM56 TSC22D3 TSKU TSPAN14 TSPAN6 TSPYL1 TTYH3 TUBB3 TULP4 TXN TXNDC5 TXNIP
UBA2 UBE2C UBE2D1 UBE2E3 UBE2R2 UBE2W UBQLN1 UBR1 UBR3 UBXN4 UQCC1 USP10 USP24 USP31 VAMP2 VEGFA VEZF1 VPS26C VPS33A VPS35 VPS36 VPS54 VXN WAC WBP1L
WBP2 WDFY1 WDR1 WDR26 WDR44 WDR82 WIPF2 WNK1 WSB1 WWC3 XIAP XIRP2 XYLB YOD1 YPEL5 YTHDF3 YWHAG YWHAQ YWHAZ YY1 YY1AP1 ZBED6 ZBTB18 ZBTB2 ZBTB21
ZBTB47 ZBTB7A ZC3H11A ZC3HAV1 ZCCHC14 ZDHHC23 ZFP36 ZFP36L1 ZFP36L2 ZFP90 ZIC2 ZMYM4 ZMYM6 ZMYND8 ZNF106 ZNF107 ZNF117 ZNF124 ZNF138 ZNF141 ZNF16 ZNF254 ZNF257 ZNF266 ZNF280D
ZNF302 ZNF37A ZNF439 ZNF493 ZNF561 ZNF620 ZNF626 ZNF627 ZNF629 ZNF664 ZNF669 ZNF680 ZNF689 ZNF700 ZNF708 ZNF714 ZNF730 ZNF737 ZNF740 ZNF768 ZNF780B ZNF791 ZNF91 ZNF92 ZNFX1
ZRANB2 ZSCAN9 ZWILCH ZZEF1

microRNA: hsa-miR-629-5p
